Relations of Homo sapiens TMOD1 in MSigDB transcription factor motif sets, through Pathway Commons

TMOD1 has its expression controlled by SRF; TCF3.